# PTK2B

Organism: Homo sapiens
Source: Harmonizome dataset PhosphoSitePlus Substrates of Kinases
Set type: kinase
Association: substrate-kinase associations from low-throughput or high-throughput phosphoproteomics data
Measurement: association by data aggregation

protein tyrosine kinase 2 beta. This gene encodes a cytoplasmic protein tyrosine kinase which is involved in calcium-induced regulation of ion channels and activation of the map kinase signaling pathway. The encoded protein may represent an important signaling intermediate between neuropeptide-activated receptors or neurotransmitters that increase calcium flux and the downstream signals that regulate neuronal activity. The encoded protein undergoes rapid tyrosine phosphorylation and activation in response to increases in the intracellular calcium concentration, nicotinic acetylcholine receptor activation, membrane depolarization, or protein kinase C activation. This protein has been shown to bind CRK-associated substrate, nephrocystin, GTPase regulator associated with FAK, and the SH2 domain of GRB2. The encoded protein is a member of the FAK subfamily of protein tyrosine kinases but lacks significant sequence similarity to kinases from other subfamilies. Four transcript variants encoding two different isoforms have been found for this gene. [provided by RefSeq, Jul 2008] (NCBI Entrez Gene Database, 2185)

Genes (8):
ASAP1, NOS3, NPHP1, PTK2, PTK2B, PXN, SNCA, TGFB1I1

Link: http://www.ncbi.nlm.nih.gov/gene/2185
